RNF44 (Homo sapiens): relations recorded in MSigDB transcription factor motif sets

RNF44 has its expression controlled by ARNT; ATF1; ATF2; ATF3; ATF4; CREB1; E4F1; EBF2; EGR1; EGR2; EGR3; ESRRA; FOXA1; GABPA; GABPB2; GTF2A1; GTF2A2; HNF1A; JUN; LEF1; MAF; MAZ; MYC; SP1; YY1.